Autosomal dominant multiple pterygium syndrome
Homo sapiens, Orphanet rare diseases and associated genes

A rare distal arthrogryposis syndrome characterized by multiple pterygia (typically involving the neck, axilla and popliteal areas), joint contractures, ptosis, camptodactyly of the hands with hypoplastic flexion creases, vertebral fusions, severe scoliosis and short stature.

Identifier: ORPHA:65743
Parent terms: is a Distal arthrogryposis; is a Multiple pterygium syndrome

Associated genes (1):
- MYH3 (myosin heavy chain 3): disease-causing germline mutation(s), PMID:25957469
